Janus kinase 2 (JAK-2)
Therapeutic Target Database, successful target

Gene: JAK2
Synonyms: Tyrosine-protein kinase JAK2
Class: Kinase
EC number: EC 2.7.10.2
Function: Mediates essential signaling events in both innate and adaptive immunity. In the cytoplasm, plays a pivotal role in signal transduction via its association with type I receptors such as growth hormone (GHR), prolactin (PRLR), leptin (LEPR), erythropoietin (EPOR), thrombopoietin (THPO); or type II receptors including IFN-alpha, IFN-beta, IFN-gamma and multiple interleukins. Following ligand-binding to cell surface receptors, phosphorylates specific tyrosine residues on the cytoplasmic tails of the receptor, creating docking sites for STATs proteins. Subsequently, phosphorylates the STATs proteins once they are recruited to the receptor. Phosphorylated STATs then form homodimer or heterodimers and translocate to the nucleus to activate gene transcription. For example, cell stimulation with erythropoietin (EPO) during erythropoiesis leads to JAK2 autophosphorylation, activation, and its association with erythropoietin receptor (EPOR) that becomes phosphorylated in its cytoplasmic domain. Then, STAT5 (STAT5A or STAT5B) is recruited, phosphorylated and activated by JAK2. Once activated, dimerized STAT5 translocates into the nucleus and promotes the transcription of several essential genes involved in the modulation of erythropoiesis. Part of a signaling cascade that is activated by increased cellular retinol and that leads to the activation of STAT5 (STAT5A or STAT5B). In addition, JAK2 mediates angiotensin-2-induced ARHGEF1 phosphorylation. Plays a role in cell cycle by phosphorylating CDKN1B. Cooperates with TEC through reciprocal phosphorylation to mediate cytokine-driven activation of FOS transcription. In the nucleus, plays a key role in chromatin by specifically mediating phosphorylation of 'Tyr-41' of histone H3 (H3Y41ph), a specific tag that promotes exclusion of CBX5 (HP1 alpha) from chromatin. Non-receptor tyrosine kinase involved in various processes such as cell growth, development, differentiation or histone modifications.

Drugs by highest clinical status
Approved: Fedratinib (inhibitor); Momelotinib (modulator); Ruxolitinib (modulator); Abrocitinib; Baricitinib (modulator)
Phase 3: XL019 (inhibitor); ITF2357 (inhibitor)
Phase 2: LY2784544 (modulator); BMS-911543 (modulator); AZD1480 (modulator); CTP-543 (inhibitor); INCB039110 (inhibitor); A223; CTP-543; TD-8236; Cerdulatinib (modulator)
Phase 1/2: NS-018 (modulator); ALXN2075
Phase 1: SB-1578 (inhibitor); AC430 (modulator); Peginterferon beta (inhibitor); KN-002; AZD4604; PF-07295324; GDC-0214
Patented: PMID27774824-Compound-Figure8Example99 (inhibitor); PMID27774824-Compound-Figure8Example22 (inhibitor); Triazolo-pyridine derivative 1 (inhibitor); Pyrazolopyridine derivative 6 (inhibitor); Pyrrolo-pyridone derivative 2 (inhibitor); Tricyclic heterocycle derivative 2 (inhibitor); PMID27774822-Compound-Figure7Example63 (inhibitor); Cyclic cyanoethypypazole derivative 1 (inhibitor); Pyrrolo-pyridone derivative 1 (inhibitor); Aromatic bicyclic compound 6 (inhibitor); PMID27774822-Compound-Figure10Compound12 (inhibitor); PMID27774822-Compound-Figure10Compound4 (inhibitor); PMID27774822-Compound-Figure8Example5 (inhibitor); Pyrimidopyridazinone derivative 1 (inhibitor); Pyrazolopyridine derivative 7 (inhibitor); PMID27774822-Compound-Figure2Example1-1left (inhibitor); PMID27774824-Compound-Figure6Example6 (inhibitor); Geminally-substituted cyanoethylpypazolo pyridone derivative 1 (inhibitor); Curcumin analog 2 (inhibitor); PMID27774822-Compound-Figure2Example1-1right (inhibitor); Alkynyl-substituted pyrimidinyl-pyrrole derivative 1 (inhibitor); Cyanomethyl pypazole carboxamide derivative 1 (inhibitor); Geminally-substituted cyanoethylpypazolo pyridone derivative 2 (inhibitor); Bis-aminopyrimidine derivative 5 (inhibitor); Aromatic bicyclic compound 3 (inhibitor); Aromatic bicyclic compound 4 (inhibitor); 1,2,4-triazolo[1,5a]pyridine derivative 2 (inhibitor); PMID27774822-Compound-Figure3CompoundI-165 (inhibitor); Cycloalkyl nitrile pyrazolo pyridone derivative 1 (inhibitor); PMID27774824-Compound-Figure7Example10 (inhibitor); Aromatic bicyclic compound 5 (inhibitor); Aromatic bicyclic compound 1 (inhibitor); Cycloalkyl nitrile pyrazolo pyridone derivative 2 (inhibitor); Cycloalkyl nitrile pyrazole carboxamide derivative 1 (inhibitor); Aromatic bicyclic compound 2 (inhibitor); Pyrrolo[2,3-d]pyrimidine derivative 11 (inhibitor); PMID27774822-Compound-Figure10Example19 (inhibitor); Curcumin analog 1 (inhibitor); Ruxolitinib derivative 2 (inhibitor); 1,2,4-triazolo[1,5a]pyridine derivative 1 (inhibitor); Five-and-six-membered heterocyclic compound 1 (inhibitor); Pyrazolopyridine derivative 4 (inhibitor); Pyrrole six-membered heteroaryl ring derivative 1 (inhibitor); PMID27774824-Compound-Figure2Example4 (inhibitor); Tricyclic compound 1 (inhibitor); Isoxazole derivative 1 (inhibitor); PMID27774822-Compound-Figure10Example1 (inhibitor); PMID27774822-Compound-Figure1Example20 (inhibitor); Isoxazole derivative 2 (inhibitor); Pyrrolo-pyridine derivative 3 (inhibitor); N-(cyanomethyl)-4-(2-(phenylamino)pyrimidin-4-yl)benzamide derivative 1 (inhibitor); Pyrrole derivative 7 (inhibitor); Benzimidazole derivative 7 (inhibitor); Bis-aminopyrimidine derivative 1 (inhibitor); Pyrazolopyridine derivative 3 (inhibitor); Tricyclic pyrrolopyridine compound 1 (inhibitor); Aminooxazole carboxamide derivative 1 (inhibitor); Pyrrolo[2,3-d]pyrimidine derivative 6 (inhibitor); PMID27774824-Compound-Figure6Example12 (inhibitor); Pyrrolo[2,3-d]pyrimidine derivative 8 (inhibitor)
Patented: Bis-aminopyrimidine derivative 2 (inhibitor); Tricyclic compound 11 (inhibitor); Tricyclic heterocycle derivative 5 (inhibitor); PMID27774822-Compound-Figure11Example5 (inhibitor); Bis-aminopyrimidine derivative 3 (inhibitor); Bis-aminopyrimidine derivative 4 (inhibitor); PMID27774824-Compound-Figure3Example18 (inhibitor); Pyrrolo[2,3-d]pyrimidine derivative 7 (inhibitor); Pyrimidopyridazinone derivative 2 (inhibitor); Tricyclic heterocycle derivative 1 (inhibitor); PMID27774824-Compound-Figure9Example2up (inhibitor); PMID27774824-Compound-Figure9Example2down (inhibitor); Aminotriazolopyridine derivative 1 (inhibitor); Imidazo[4,5-c]pyridine derivative 2 (inhibitor); PMID27774824-Compound-Figure11Example1up (inhibitor); Pyrazolo[4,3-c]pyridine derivative 2 (inhibitor)
Terminated: AG490 (inhibitor)
Investigative: AMG-JAK2-01 (inhibitor); NSC-1771 (inhibitor); SGI-1252 (inhibitor); 5-phenyl-1H-indazol-3-amine (inhibitor); K-454 (inhibitor); BVB-808 (inhibitor); AZ960 (inhibitor); 1,2,3,4,5,6-hexabromocyclohexane; Atropisomer 1 (inhibitor); ON-044580 (inhibitor); CMP-6 (inhibitor); PMID24359159C19a (inhibitor); WHI-P154 (inhibitor); PMID21493067C1d (inhibitor)
